Regulation of Leukocyte Differentiation (GO:1902105)
Homo sapiens, Enrichr library GO Biological Process 2026

Set type: genes annotated to a Gene Ontology biological process
Resource: http://www.geneontology.org/

Genes (10):
- LILRB2 (leukocyte immunoglobulin like receptor B2)
- IL13RA1 (interleukin 13 receptor subunit alpha 1)
- HLA-B (major histocompatibility complex, class I, B)
- IL4R (interleukin 4 receptor)
- IL2 (interleukin 2)
- IL2RG (interleukin 2 receptor subunit gamma)
- IL4 (interleukin 4)
- IKZF3 (IKAROS family zinc finger 3)
- IL2RB (interleukin 2 receptor subunit beta)
- IL2RA (interleukin 2 receptor subunit alpha)
